Organism: Mus musculus
Source: MSigDB 2026.2.Mm, GO biological process

Members (337):
1700028K03Rik, 4930447C04Rik, Abl1, Actb, Actl6a, Actr2, Aicda, Ankle1, Ankrd31, Ap5s1, Ap5z1, Aplf, Arid2, Asf1a, Aste1, Atad5, Atm, Aunip, Bard1, Batf, Bcl11b, Bcl6, Blm, Brca1, Brca2,
Brd8, Brd9, Brip1, Brme1, C1qbp, Ccnb1ip1, Ccr6, Cd28, Cd40, Cd40lg, Cdc45, Cdc7, Cenps, Cenpx, Cep63, Cgas, Chd4, Chek1, Chtf18, Clcf1, Cntd1, Crebbp, Csnk2a1, Cyren, Dcaf1,
Dclre1c, Dmap1, Dmc1, Dyrk1a, Eme1, Eme2, Endod1, Ep400, Epc1, Epc2, Ercc1, Ercc4, Ercc5, Ercc6, Exd2, Exo1, Exosc3, Exosc6, Ezh2, Fan1, Fancb, Fancd2, Fancm, Fbh1, Fen1,
Fignl1, Firrm, Foxp1, Foxp3, Fus, Gen1, Gfi1, Gins2, Gins4, Gm42742, H1f0, H1f1, H1f10, H1f2, H1f3, H1f4, H1f5, H1f6, H1f8, H1f9, H2ax, Hdac10, Hdgfl2, Helb, Hells,
Helq, Hfm1, Hmces, Hmgb1, Hrob, Hsf2bp, Hspd1, Htatsf1, Hus1, Hus1b, Icosl, Ifng, Iho1, Il2, Il27ra, Il4, Ing3, Inip, Ino80, Ints3, Kash5, Kat5, Kdm1a, Kdm4d, Khdc3,
Klhl15, Kmt5a, Kmt5b, Kmt5c, Lef1, Lig1, Lig3, Lig4, Mad2l2, Majin, Mbtd1, Mcm2, Mcm3, Mcm4, Mcm5, Mcm6, Mcm7, Mcm8, Mcm9, Mcmdc2, Mdc1, Meaf6, Mei4, Meiob, Mir181b-1,
Mir181b-2, Mlh1, Mms22l, Mnd1, Morc2b, Morf4l1, Morf4l2, Mre11a, Mrgbp, Mrnip, Msh2, Msh3, Msh4, Msh5, Msh6, Mus81, Nabp1, Nabp2, Nbn, Ncaph, Ndfip1, Nfkbiz, Nhej1, Nipbl, Nsd2,
Nsmce1, Nsmce2, Nsmce4a, Nucks1, Ooep, Palb2, Parp1, Parp3, Parpbp, Paxip1, Pcyt1a, Peli1, Pgbd5, Pias1, Pias4, Pif1, Plk1, Pms2, Pogz, Polb, Poll, Poln, Polq, Pot1b, Ppp4c,
Ppp4r2, Prdm9, Prkdc, Prmt1, Psmc3ip, Psmd14, Ptprc, Rad18, Rad21, Rad21l, Rad50, Rad51, Rad51ap1, Rad51b, Rad51c, Rad51d, Rad52, Rad54b, Rad54l, Radx, Rag1, Rag2, Rbbp8, Rec8, Recql,
Recql4, Recql5, Redic1, Rev3l, Rfwd3, Rhno1, Rif1, Rmi1, Rmi2, Rnf126, Rnf138, Rnf168, Rnf169, Rnf212, Rnf212b, Rnf8, Rpa1, Rpa2, Rpa3, Rpain, Rtel1, Ruvbl1, Ruvbl2, Samhd1, Sanbr,
Sem1, Senp3, Setd2, Sfpq, Sfr1, Shld1, Shld2, Shld3, Shoc1, Sirt6, Skp2, Slc15a4, Slx1b, Slx4, Smarcad1, Smc2, Smc4, Smc5, Smc6, Smchd1, Spidr, Spo11, Stat6, Supt6, Supv3l1,
Swap70, Swi5, Swsap1, Syce3, Sycp1, Sycp3, Tbx21, Tcf3, Tcf7, Tep1, Terb1, Terb2, Terf2, Terf2ip, Tert, Tex11, Tex15, Tex19.1, Tfrc, Tgfb1, Timeless, Tnfsf13, Tnfsf4, Tonsl, Top2a,
Top2b, Top3a, Top3b, Top6bl, Topbp1, Trip13, Trp53bp1, Trrap, Ube2b, Ube2n, Ubqln4, Ubr2, Uchl3, Uchl4, Ufl1, Ung, Usp51, Vps72, Was, Wdr48, Wrap53, Wrn, Xrcc2, Xrcc3, Xrcc4,
Xrcc5, Xrcc6, Xrn2, Yeats4, Yy1, Zcwpw1, Zfp365, Zfyve26, Zgrf1, Zmynd8, Zscan4c, Zswim7

Gene set: GOBP_DNA_RECOMBINATION
DNA recombination
Exact source: GO:0006310
